Organism: Canis lupus familiaris
Source: Gene Ontology annotations
Aspect: biological process
Evidence codes: IBA biological aspect of ancestor; IEA electronic annotation; ISS sequence or structural similarity

Genes annotated directly (2):
- CLN3 (CLN3 lysosomal/endosomal transmembrane protein, battenin): involved in, IEA; ISS
- OPHN1 (oligophrenin 1): involved in, IBA; IEA

Genes annotated directly: involved in, IBA (10):
GRM5 GRM3 GRM7 GRM2 GRM1 GRM8 HOMER3 HOMER1 GRM4 GRM6

Genes annotated directly: involved in, IEA (4):
- CDK5 (cyclin dependent kinase 5)
- LRRK2 (leucine rich repeat kinase 2)
- MAPK8IP2 (mitogen-activated protein kinase 8 interacting protein 2)
- PLPPR4 (phospholipid phosphatase related 4)

Further genes annotated to more specific terms (15):
ATAD1 CACNG2 CACNG3 CACNG4 CACNG5 CACNG7 CACNG8 CCL2 CCR2 DRD2 DRD3 DRD4 NLGN2 NPS SHANK3

GO term: regulation of synaptic transmission, glutamatergic
Any process that modulates the frequency, rate or extent of glutamatergic synaptic transmission, the process of communication from a neuron to another neuron across a synapse using the neurotransmitter glutamate.
Identifier: GO:0051966
Parent terms: is a modulation of chemical synaptic transmission
Regulates: regulates synaptic transmission, glutamatergic
Child terms with annotated genes: negative regulation of synaptic transmission, glutamatergic (4); positive regulation of synaptic transmission, glutamatergic (11)
